# proton channel activity

Organism: Gallus gallus
Source: Gene Ontology annotations
Aspect: molecular function
Evidence codes: IBA biological aspect of ancestor; IEA electronic annotation; ISS sequence or structural similarity

Enables the facilitated diffusion of a hydrogen ion (by an energy-independent process) involving passage through a transmembrane aqueous pore or channel without evidence for a carrier-mediated mechanism.

Genes annotated directly (6):
- TMEM173 (transmembrane protein 173): enables, IEA; ISS
- OTOP3 (otopetrin 3): enables, IEA; IBA
- OTOP1 (otopetrin 1): enables, IEA; IBA
- TMEM175 (transmembrane protein 175): enables, IEA; ISS
- MT-ATP6: enables, ISS; IEA
- OTOP2 (otopetrin 2): enables, IEA; IBA

Genes annotated directly: enables, IEA (5):
ASIC5 ATP5G1 NOX5 SLC4A11 SLC7A11

Further genes annotated to more specific terms (13):
- ATP5H (ATP synthase, H+ transporting, mitochondrial Fo complex subunit D)
- ATP5L (ATP synthase, H+ transporting, mitochondrial Fo complex subunit G)
- ATP5PB (ATP synthase peripheral stalk-membrane subunit b)
- ATP5E (ATP synthase, H+ transporting, mitochondrial F1 complex, epsilon subunit)
- ATP5C1 (ATP synthase, H+ transporting, mitochondrial F1 complex, gamma polypeptide 1)
- ATP5F1AZ (ATP synthase F1 subunit alpha Z chromosome)
- ATP5J2 (ATP synthase, H+ transporting, mitochondrial Fo complex subunit F2)
- ATP5F1AW (ATP synthase F1 subunit alpha W chromosome)
- MTNAP1 (mitochondrial nucleoid associated protein 1)
- HVCN1 (hydrogen voltage gated channel 1)
- ATP5O (ATP synthase, H+ transporting, mitochondrial F1 complex, O subunit)
- ATP5B (ATP synthase, H+ transporting, mitochondrial F1 complex, beta polypeptide)
- ATP5D (ATP synthase, H+ transporting, mitochondrial F1 complex, delta subunit)

Identifier: GO:0015252
Synonyms: hydrogen ion channel activity
Parent terms: is a monoatomic cation channel activity; is a proton transmembrane transporter activity
Child terms with annotated genes: voltage-gated proton channel activity (1); proton-transporting ATP synthase activity, rotational mechanism (13)
